Organism: Homo sapiens
Source: Human Phenotype Ontology gene annotations

Genes with this phenotype in their diseases (9):
- SAMHD1 (SAM and HD domain containing deoxynucleoside triphosphate triphosphohydrolase 1): Aicardi-Goutières syndrome (ORPHA:51, frequent)
- RNASEH2A (ribonuclease H2 subunit A): Aicardi-Goutières syndrome (ORPHA:51, frequent)
- ADAR (adenosine deaminase RNA specific): Aicardi-Goutières syndrome (ORPHA:51, frequent)
- TREX1 (three prime repair exonuclease 1): Aicardi-Goutieres syndrome 1 (OMIM:225750, 23/23); Aicardi-Goutières syndrome (ORPHA:51, frequent)
- RNU7-1 (RNA, U7 small nuclear 1): Aicardi-Goutières syndrome (ORPHA:51, frequent)
- RNASEH2C (ribonuclease H2 subunit C): Aicardi-Goutières syndrome (ORPHA:51, frequent)
- IFIH1 (interferon induced with helicase C domain 1): Aicardi-Goutières syndrome (ORPHA:51, frequent)
- LSM11 (LSM11, U7 small nuclear RNA associated): Aicardi-Goutières syndrome (ORPHA:51, frequent)
- RNASEH2B (ribonuclease H2 subunit B): Aicardi-Goutières syndrome (ORPHA:51, frequent); Aicardi-Goutieres syndrome 2 (OMIM:610181)

Phenotype: Chronic CSF lymphocytosis
Chronic cerebrospinal fluid (CSF) lymphocytosis is defined as the finding, in at least two serial CSF examinations, of more than 5 cells per cubic millimeter.
Identifier: HP:0009704
Synonyms: Chronic cerebrospinal fluid lymphocytosis
Parent terms: is a CSF lymphocytic pleiocytosis
